# Positive rheumatoid factor polyarthritis

Organism: Homo sapiens
Source: Enrichr library Rare Diseases AutoRIF Gene Lists
Set type: genes associated with a disease
Resource: https://amp.pharm.mssm.edu/geneshot/

Genes (108):
ACR, ADA, ARC, BAD, BAX, BCR, C2, C3, C4B, C5, CASP3, CCL2, CCR4, CCR5, CCR6, CCR7, CD14, CD163, CD19, CD2, CD27, CD28, CD34, CD38, CD4,
CD40, CD44, CD5, CD68, CD69, CD80, CD86, CIC, CRP, CSF3R, CTLA4, CXCL12, CXCL13, CXCR3, CXCR4, CXCR5, DR1, FAS, FCGR3A, FCRL3, FGF2, FOS, FOXP3, GAL, GAN,
GPI, HLA-A, HLA-B, HLA-DPB1, HLA-DQB1, HLA-DRB1, HP, ICAM1, ICOS, IL10, IL15, IL17A, IL17C, IL18, IL21, IL21R, IL4, IL6, IRF5, KIT, LIF, MAL, MIF, MIP, MMP3,
MMP9, MPO, MSC, NFATC1, OSM, PADI4, PDCD1, PIP, PRDM1, PTGS2, PTPN22, RELA, REN, RHO, RO60, SSB, STAT1, STAT3, STAT4, TG, TGFB1, TLR2, TLR4, TNF, TNFAIP3,
TNFRSF11A, TNFRSF11B, TNFSF11, TNFSF13B, TRAF1, TRAF6, TST, VWF
